TG(24:1(15Z)/24:1(15Z)/20:3n6)
Homo sapiens, Harmonizome dataset HMDB Metabolites of Enzymes

Link: http://www.hmdb.ca/metabolites/HMDB52145
Set type: metabolite
Association: protein-metabolite associations by manual literature curation
Measurement: association by literature curation

Genes (34):
APOA1, APOA4, APOA5, APOB, APOC3, APOE, CD36, CEL, CES1, CETP, CPT1A, CPT1B, CPT2, DGAT1, DGAT2, LIPA, LIPC, LIPE, LIPF, LIPG, LPL, MGLL, MOGAT1, MOGAT2, MOGAT3,
MTTP, P4HB, PLB1, PNLIP, PNLIPRP1, PNLIPRP2, PNPLA3, PNPLA4, SLC27A1
